TULP2
Homo sapiens, Enrichr library BioPlex 2017

Set type: proteins that physically interact with the named protein or belong to its complex
Resource: http://bioplex.hms.harvard.edu/

Genes (26):
PAF1 TRIM32 IFT140 IQGAP3 MAPK8IP2 NSMCE4A LEO1 TSSC4 ZNHIT2 KIF1B CTR9 WDR19 AMER1 MOCOS POLA2 BRIP1 CDC73 TUBA4A ESPL1 HDAC6 ZSWIM8 WDR35 SAV1 IFT122 MYO5C
SIK2
